GO term: protein localization to mitochondrion
Species: Candida albicans SC5314
Database: Gene Ontology annotations
Description: A process in which a protein is transported to, or maintained in, a location within the mitochondrion.
Identifier: GO:0070585
Synonyms: protein localisation in mitochondrion; protein localization in mitochondrion
Parent terms: is a protein localization to organelle
Child terms with annotated genes: protein import into mitochondrial matrix (18); protein insertion into mitochondrial membrane (11)
Aspect: biological process
Evidence codes: IBA biological aspect of ancestor; IMP mutant phenotype

Genes annotated directly (3):
- MAS1 (Mas1p): acts upstream of or within, IMP PMID:29082232 | involved in, IBA
- YDJ1 (type I HSP40 co-chaperone): acts upstream of or within, IMP PMID:29082232
- MAS2 (mitochondrial-processing protease subunit alpha): acts upstream of or within, IMP PMID:29082232 | involved in, IBA

Genes annotated directly: involved in, IBA (6):
- AXL1 (Axl1p)
- CAALFM_C101490WA (uncharacterized protein)
- COR1
- IMP1 (endopeptidase catalytic subunit)
- IMP2 (endopeptidase catalytic subunit)
- OCT1

Further genes annotated to more specific terms (28):
- CAALFM_C100460WA (uncharacterized protein)
- CAALFM_C306050CA (uncharacterized protein)
- CAALFM_C500350CA (uncharacterized protein)
- CAALFM_C504620CA (membrane insertase)
- CAALFM_C701600WA (membrane insertase)
- CAALFM_CR00890CA (uncharacterized protein)
- CAALFM_CR05970CA (bifunctional AAA family ATPase chaperone/translocase)
- FMP28
- MDJ2 (Mdj2p)
- MDM10 (Mdm10p)
- MGE1 (Mge1p)
- MIM1 (Mim1p)
- PAM16 (import motor complex subunit)
- PAM17 (Pam17p)
- PAM18 (Pam18p)
- SAM37 (SAM complex subunit)
- SAM50 (SAM complex subunit)
- SAM51 (Sam51p)
- TIM17 (protein transporter)
- TIM21 (Tim21p)
- TIM23 (protein transporter)
- TIM44 (protein translocase subunit)
- TIM50 (protein translocase subunit)
- TOM20 (Tom20p)
- TOM22 (Tom22p)
- TOM40 (Tom40p)
- TOM7 (Tom7p)
- TOM70 (protein channel)
